# Prostate Male 50-59

Organism: Homo sapiens
Source: Enrichr library GTEx Tissues V8 2023
Set type: genes expressed above or below average in a tissue or tissue sample
Resource: https://gtexportal.org/home/

Up-regulated or higher (100):
- PDE11A (phosphodiesterase 11A)
- SRD5A2 (steroid 5 alpha-reductase 2)
- SERPINB11 (serpin family B member 11)
- UPK3A (uroplakin 3A)
- RPS4Y2 (ribosomal protein S4 Y-linked 2)
- RFPL2 (ret finger protein like 2)
- HOXB13 (homeobox B13)
- USP43 (ubiquitin specific peptidase 43)
- CPAMD8 (C3 and PZP like alpha-2-macroglobulin domain containing 8)
- HOXD11 (homeobox D11)
- STAC (SH3 and cysteine rich domain)
- NR2E3 (nuclear receptor subfamily 2 group E member 3)
- OR51C1 (olfactory receptor family 51 subfamily C member 1)
- PRAC1 (PRAC1 small nuclear protein)
- CPNE4 (copine 4)
- ISM2 (isthmin 2)
- POTEM (POTE ankyrin domain family member M)
- KLK3 (kallikrein related peptidase 3)
- XKR5 (XK related 5)
- EVX1 (even-skipped homeobox 1)
- CDH26 (cadherin 26)
- ZNF827 (zinc finger protein 827)
- NEFH (neurofilament heavy chain)
- GATA2 (GATA binding protein 2)
- CREB3L4 (cAMP responsive element binding protein 3 like 4)
- ALDH1A3 (aldehyde dehydrogenase 1 family member A3)
- NKX3-1 (NK3 homeobox 1)
- RDH11 (retinol dehydrogenase 11)
- POTEH (POTE ankyrin domain family member H)
- GCNT2 (glucosaminyl (N-acetyl) transferase 2 (I blood group))
- GLIS1 (GLIS family zinc finger 1)
- KLK2 (kallikrein related peptidase 2)
- FOXA1 (forkhead box A1)
- SLC15A2 (solute carrier family 15 member 2)
- FEV (FEV transcription factor, ETS family member)
- NPY (neuropeptide Y)
- OR51E2 (olfactory receptor family 51 subfamily E member 2)
- TULP1 (TUB like protein 1)
- TBX3 (T-box transcription factor 3)
- EYA1 (EYA transcriptional coactivator and phosphatase 1)
- SCUBE2 (signal peptide, CUB domain and EGF like domain containing 2)
- PRIM2 (DNA primase subunit 2)
- TRPV6 (transient receptor potential cation channel subfamily V member 6)
- AMD1 (adenosylmethionine decarboxylase 1)
- ARHGEF38 (Rho guanine nucleotide exchange factor 38)
- RLN1 (relaxin 1)
- TNFSF15 (TNF superfamily member 15)
- ABCC4 (ATP binding cassette subfamily C member 4 (PEL blood group))
- MLPH (melanophilin)
- ZNF613 (zinc finger protein 613)
- CPA6 (carboxypeptidase A6)
- FOLH1 (folate hydrolase 1)
- ARG2 (arginase 2)
- STEAP2 (STEAP2 metalloreductase)
- EPHA3 (EPH receptor A3)
- KLK4 (kallikrein related peptidase 4)
- CPLX3 (complexin 3)
- ZNF350 (zinc finger protein 350)
- PRAC2 (PRAC2 small nuclear protein)
- TRPM8 (transient receptor potential cation channel subfamily M member 8)
- SLC30A4 (solute carrier family 30 member 4)
- TMEM141 (transmembrane protein 141)
- SLC45A3 (solute carrier family 45 member 3)
- MSMB (microseminoprotein beta)
- EBF4 (EBF transcription factor 4)
- SP8 (Sp8 transcription factor)
- PAGE4 (PAGE family member 4)
- ZNF761 (zinc finger protein 761)
- ZNF816 (zinc finger protein 816)
- TTC6 (tetratricopeptide repeat domain 6)
- TMPRSS2 (transmembrane serine protease 2)
- TMCO4 (transmembrane and coiled-coil domains 4)
- HOXD13 (homeobox D13)
- HOXA13 (homeobox A13)
- RFPL1 (ret finger protein like 1)
- CHRNA2 (cholinergic receptor nicotinic alpha 2 subunit)
- LMAN1L (lectin, mannose binding 1 like)
- OR51E1 (olfactory receptor family 51 subfamily E member 1)
- CDYL2 (chromodomain Y like 2)
- ISL1 (ISL LIM homeobox 1)
- GLB1L3 (galactosidase beta 1 like 3)
- NTF4 (neurotrophin 4)
- SHROOM1 (shroom family member 1)
- ZNF888 (zinc finger protein 888)
- P4HA3 (prolyl 4-hydroxylase subunit alpha 3)
- PLPP5 (phospholipid phosphatase 5)
- AR (androgen receptor)
- PRDM8 (PR/SET domain 8)
- RLN2 (relaxin 2)
- FAAH (fatty acid amide hydrolase)
- MKX (mohawk homeobox)
- CENPN (centromere protein N)
- COL9A1 (collagen type IX alpha 1 chain)
- SORD (sorbitol dehydrogenase)
- CFAP69 (cilia and flagella associated protein 69)
- SPDEF (SAM pointed domain containing ETS transcription factor)
- PAK1IP1 (PAK1 interacting protein 1)
- ANO7 (anoctamin 7)
- MESP1 (mesoderm posterior bHLH transcription factor 1)
- GLB1L2 (galactosidase beta 1 like 2)
